Organism: Caenorhabditis elegans
Source: WormEnrichr library Coexpression Predicted GO Molecular Function 2018
Set type: genes predicted for the term from their co-expression with genes already linked to it

Genes (135):
aat-5, abt-2, abts-3, ace-2, aex-3, aldo-1, atgp-1, avr-15, azin-1, bar-1, best-14, bli-3, C04E12.4, C14H10.3, C18B2.5, camt-1, cest-26, ckr-2, cpna-1, cpz-2, csq-1, ctsa-2, dapk-1, dgk-1, dlk-1,
dnbp-1, eat-6, eef-1A.2, egl-15, egl-19, eps-8, exc-7, F21D12.3, fut-8, gap-1, gbb-1, gbb-2, gem-1, glt-1, gon-1, gon-2, got-1.2, gpcp-1, H10E21.5, haf-4, haf-9, hda-4, hif-1, him-4, ida-1,
inx-1, inx-16, ipgm-1, itr-1, K02F3.2, kcc-2, ketn-1, kin-2, kin-29, klp-4, lev-11, lgc-39, lgc-50, lin-14, lin-18, mbl-1, mca-2, mca-3, mct-3, mct-4, mec-1, mgl-2, mlk-1, mrp-1, nep-2,
nhl-1, nhx-4, nhx-8, nkb-1, nkb-3, npr-28, par-1, pcp-1, pcp-3, pde-1, pde-4, pde-6, pdfr-1, pept-3, pgp-10, pgp-3, pitp-1, plc-1, prdh-1, R07E3.1, saeg-1, seb-3, shl-1, slo-1, slo-2,
sma-10, soc-2, tat-2, tax-6, tmc-1, tom-1, tpa-1, tps-1, trak-1, trk-1, tub-2, twk-8, unc-10, unc-103, unc-104, unc-13, unc-14, unc-18, unc-2, unc-36, unc-43, unc-49, unc-53, unc-68, unc-7,
unc-80, unc-82, unc-9, vha-16, vha-5, vha-6, Y70G10A.3, ZC190.4, zfh-2, zyx-1

Gene list: potassium:chloride symporter activity (GO:0015379)
